hypohidrosis-enamel hypoplasia-palmoplantar keratoderma-intellectual disability syndrome
Homo sapiens, GenCC gene-disease validity submissions

Identifier: MONDO:0014131

Genes (1):
- COG6 (component of oligomeric golgi complex 6): supportive (autosomal recessive, Orphanet) PMID:23606727
